Neisseria meningitidis Z2491: curated Gene Ontology annotations
Source: UniProt-GOA
Evidence codes: EXP inferred from experiment; ISS sequence or structural similarity

lipopolysaccharide biosynthetic process (biological process, GO:0009103)
- rfbB1 (dTDP-glucose 4,6-dehydratase): involved in, ISS

polysaccharide biosynthetic process (biological process, GO:0000271)
- rfbB1: involved in, ISS

cell outer membrane (cellular component, GO:0009279)
- lst (N-acetyllactosaminide alpha-2,3-sialyltransferase): located in, ISS
- rmpM (Outer membrane protein class 4): located in, ISS

cell surface (cellular component, GO:0009986)
- tbpB (Transferrin-binding protein B): located in, ISS

cytoplasm (cellular component, GO:0005737)
- suhB (Putative Nus factor SuhB): located in, ISS
- rluD (Ribosomal large subunit pseudouridine synthase D): located in, ISS
- nadB (L-aspartate oxidase): located in, ISS

23S rRNA pseudouridine(1911/1915/1917) synthase activity (molecular function, GO:0160140)
- rluD: enables, ISS

D-glycero-beta-D-manno-heptose 1,7-bisphosphate 7-phosphatase activity (molecular function, GO:0034200)
- gmhB (D-glycero-beta-D-manno-heptose-1,7-bisphosphate 7-phosphatase): enables, ISS

L-aspartate oxidase activity (molecular function, GO:0008734)
- nadB: enables, ISS

N-acetyllactosaminide alpha-2,3-sialyltransferase activity (molecular function, GO:0008118)
- lst: enables, ISS

UDP-N-acetylglucosamine 2-epimerase activity (molecular function, GO:0008761)
- sacA (UDP-N-acetylglucosamine 2-epimerase): enables, EXP PMID:26598987

arsenate reductase (glutaredoxin) activity (molecular function, GO:0008794)
- arsC (Arsenate reductase): enables, ISS

dTDP-glucose 4,6-dehydratase activity (molecular function, GO:0008460)
- rfbB1: enables, ISS

ferroxidase activity (molecular function, GO:0004322)
- bfrA (Bacterial ferritin): enables, ISS

glucose-1-phosphate thymidylyltransferase activity (molecular function, GO:0008879)
- rmlA1 (Glucose-1-phosphate thymidylyltransferase): enables, ISS

inositol monophosphate phosphatase activity (molecular function, GO:0052834)
- suhB: enables, ISS

magnesium ion binding (molecular function, GO:0000287)
- gmhB: enables, ISS

peptidoglycan glycosyltransferase activity (molecular function, GO:0008955)
- mrcA (Penicillin-binding protein 1A): enables, ISS

serine-type D-Ala-D-Ala carboxypeptidase activity (molecular function, GO:0009002)
- mrcA: enables, ISS

zinc ion binding (molecular function, GO:0008270)
- gmhB: enables, ISS
